# ZNF658 (zinc finger protein 658)

Organism: Homo sapiens
Source: ChEA3 tissue library, osteoblast
Content: genes co-expressed with the factor in samples of this tissue

Co-expressed genes (300):
UBR5, PIKFYVE, DENND4C, VPS13D, UBR2, ATG2B, ZSCAN23, HECTD1, RBM12B, DYRK1A, HERC1, KMT2C, UBE4A, ZYG11B, KDM5A, ATAD2B, SPG11, ZC3H11A, ASH1L, BLTP1, ZBED6, EPM2AIP1, SETX, MED13L, ZNF75D,
USP24, XRN1, ZNF236, SPIN1, ARHGEF12, AASS, SHPRH, FBXO21, USP34, POFUT3, BIRC6, ZNF510, SLC30A7, DSE, USP9X, TRIM2, PARGP1, N4BP2, ZNF623, ZNF780B, PRR14L, MSL2, ZNF772, SMAD4, NCOA2,
PTPN13, TXLNA, STX17, NTN3, SMG1, KANSL1, KIF27, EML4, FRS2, KPNA6, MGA, ZNF221, PCDH18, ECPAS, TULP4, BRWD1, CEP85L, LONP2, UBE4B, TCP11L2, CPLANE1, PALS2, SETDB1, NSD1, DENND11,
ATM, LINS1, BICC1, KANSL1L, MLH3, VPS50, ARHGAP12, MARCKS, RIPK1, ZNF776, AC000367.1, CSNK1A1, RUFY3, ZNF436, TRIM13, ACAP2, AASDH, ZFX, RNF169, ZZEF1, RP11-484L7.2, EYA1, POU2F1, DOCK1, PAPOLG,
LRBA, NF1, SNX13, ZNF573, TTC34, AC092881.1, ZBTB20, BNC2, ERCC6L2, VWA8, SOX4, MAP3K4, ZSCAN31, VPS13B, ZNF808, PTPRS, ANKRD36, TMEM26, RANBP2, TRAPPC8, ZNF782, TBL1XR1, TRIM17, NOTCH2, ZNF81,
PAN3, LCA5, TBC1D5, TNRC6B, ARID2, ZNF615, VPS13C, UTRN, ZNF805, MED13, UBN2, SNRK, CASTOR2, SLC16A7, UBR4, DOP1A, ZNF407, SLC49A4, MON2, ZNF652, MKLN1, TNKS, CEP350, DMXL1, TPP2,
PTEN, TECRL, WDR7, ZSCAN20, SZT2, MIB1, CARMIL1, USP22, CDK13, APPBP2, JMY, IRF2BP2, LNPEP, SKIC3, PYGO1, ZNF417, ATL3, GCSAML, DDX6, KLHL11, MARCHF8, SP3, ZFP30, CHD8, FBXW7,
ZNF354C, DSEL, PDXDC2P, ARID1B, ANKIB1, TRPM7, TP53BP1, CDS2, HIPK3, DCDC2B, SF3B1, ARFGEF1, SP1, EXOC4, KLHL36, USP45, ZNF484, PGBD2, TRAPPC11, RBMS3, FRRS1, ZBTB40, HELZ, ANKRD36C, PCM1,
RHOBTB1, TRIP12, RP11-85D18.1, TENM4, MTMR4, ZNF624, KRABD2, INVS, NRIP1, NBAS, ZNF792, ACOX1, PLEKHM3, TMEM248, RP11-322D14.1, TTN, RC3H1, ZBTB37, ZMYM4, ZXDA, WASHC4, SMG1P3, SMG1P1, BRD10, EPS15,
ASB7, DSTYK, INO80D, RP11-124L9.1, TNPO1P1, WDR35, SAMD11P1, ANKRD17, AC092835.2, PPP3CA, CDH11, BBS9, DUTP7, PELI2, ZBTB10, ABCC4, DMXL2, DST, ZNF490, MED23, MCC, ZZZ3, DNAJC13, HSPE1P26, TRIM33,
LRIG2, TDRD3, FAM185A, RP11-317B17.4, TOGARAM1, FAT4, CYSLTR2, LRRC37A16P, HSPD1P11, ZSCAN12, KCTD3, PCDHGB9P, RGPD8, ZRANB1, FBXL4, ICA1L, KLHL24, MPDZ, ABCA5, HAPSTR1, RESF1, ZKSCAN8, RB1CC1, KIAA0825, APOL6,
RP11-274B21.1, RIMKLBP2, SH3GL1P1, CAND1, CMTR2, SNX30, NBPF1, WDFY3, ZNF17, HERC2, HMBOX1, TMEM64, ZNF594, INSR, ZNF555, SHOC1, ADCY9, MAF, ELF2, RP11-430H12.2, ZBTB44, AMFR, RPL21P23, DYNC2H1, GPR79P
